# familial melanoma

Organism: Homo sapiens
Source: Alliance of Genome Resources disease annotations
Evidence codes: IAGP association of genotype and phenotype

Associated genes: implicated, IAGP (9):
BRAF, CDK4, CDKN2A, MC1R, MITF, POT1, STK11, TERT, XRCC3

Identifier: DOID:6846
Synonyms: CMM; DNS; hereditary cutaneous melanoma; hereditary dysplastic nevus syndrome; MLM
Parent terms: is a melanoma; is a skin melanoma
